Organism: Gallus gallus
Source: Gene Ontology annotations
Aspect: molecular function
Evidence codes: IEA electronic annotation

Genes annotated directly (1):
- A0A8V0ZHG0: enables, IEA

GO term: adrenomedullin receptor binding
Binding to an adrenomedullin receptor.
Identifier: GO:0031700
Parent terms: is a G protein-coupled receptor binding
